WEDELOLACTONE
Homo sapiens, DGIdb

Targets (11):
- BLM (BLM RecQ like helicase): DTC
- MAPK3 (mitogen-activated protein kinase 3): DTC
- RECQL (RecQ like helicase): DTC
- THRB (thyroid hormone receptor beta): DTC
- NFKBIA (NFKB inhibitor alpha): DTC
- MAPK1 (mitogen-activated protein kinase 1): DTC
- CBR1 (carbonyl reductase 1): inhibitor; GuideToPharmacology
- CBFB (core-binding factor subunit beta): DTC
- RUNX1 (RUNX family transcription factor 1): DTC
- POLK (DNA polymerase kappa): DTC
- APEX1 (apurinic/apyrimidinic endodeoxyribonuclease 1): DTC
